# positive regulation of potassium ion transport

Organism: Gallus gallus
Source: Gene Ontology annotations
Aspect: biological process
Evidence codes: IEA electronic annotation

Any process that activates or increases the frequency, rate or extent of the directed movement of potassium ions (K+) into, out of or within a cell, or between cells, by means of some agent such as a transporter or pore.

Genes annotated directly (3):
- ACTN2 (actinin alpha 2): involved in, IEA
- KIF5B (kinesin family member 5B): involved in, IEA
- DLG1 (discs large MAGUK scaffold protein 1): involved in, IEA

Further genes annotated to more specific terms (12):
- AKAP6 (A-kinase anchoring protein 6)
- ATP1B1 (ATPase Na+/K+ transporting subunit beta 1)
- ATP1B3 (ATPase Na+/K+ transporting subunit beta 3)
- FHL1 (four and a half LIM domains 1)
- KCNE1 (potassium voltage-gated channel subfamily E regulatory subunit 1)
- KCNE5 (potassium voltage-gated channel subfamily E regulatory subunit 5)
- KCNH2 (potassium voltage-gated channel subfamily H member 2)
- KCNIP2 (potassium voltage-gated channel interacting protein 2)
- KCNQ1 (potassium voltage-gated channel subfamily Q member 1)
- WNK1 (WNK lysine deficient protein kinase 1)
- WNK2 (WNK lysine deficient protein kinase 2)
- WNK4 (WNK lysine deficient protein kinase 4)

Identifier: GO:0043268
Synonyms: positive regulation of K+ transport; positive regulation of potassium transport; up regulation of potassium ion transport; up-regulation of potassium ion transport; upregulation of potassium ion transport
Parent terms: is a regulation of potassium ion transport; is a positive regulation of monoatomic ion transport
Regulates: positively regulates potassium ion transport
Child terms with annotated genes: positive regulation of potassium ion transmembrane transport (12)
